Organism: Mus musculus
Source: miEAA, miRPathDB GO Biological process mature

microRNAs (5):
mmu-miR-151-3p, mmu-miR-1a-3p, mmu-miR-206-3p, mmu-miR-378b, mmu-miR-463-3p

microRNA set: lipid localization
